Organism: Mus musculus
Source: singleCellBase
Tissue: Striatal

Markers, PMID 32681824 (1):
Nos1

Cell type: Sst_npy interneuron, Striatal
Papers: Cell Type-Specific Transcriptomics Reveals that Mutant Huntingtin Leads to Mitochondrial RNA Release and Neuronal Innate Immune Activation
